Organism: Homo sapiens
Source: Enrichr library Virus-Host PPI P-HIPSTer 2020
Set type: human proteins that interact, or are predicted to interact, with a virus or viral protein
Resource: http://phipster.org/

Genes (9):
GRB2 SFN STAT1 YWHAB YWHAE YWHAG YWHAH YWHAQ YWHAZ

Gene list: Human bocavirus 3 VP2
